# abnormal carbon dioxide level

Organism: Mus musculus
Source: Mouse Genome Informatics, Mammalian Phenotype annotations of single-gene genotypes

anomalous concentration of CO2 in the blood, alveoli or other tissues resulting in the increased pressure of this component of body gases

Genes whose perturbation gives this phenotype (3):
- Acss1 (acyl-CoA synthetase short-chain family member 1): Acss1<tm1Jsak>/Acss1<tm1Jsak> PMID:19187775
- Bckdk (branched chain ketoacid dehydrogenase kinase): Bckdk<Gt(VICT48)710Lex>/Bckdk<Gt(VICT48)710Lex> PMID:16875466
- Wnk4 (WNK lysine deficient protein kinase 4): Wnk4<em1Cjc>/Wnk4<em1Cjc> PMID:30765526

Further genes annotated to more specific terms (7):
Hif1an, Edn2, Ednrb, Ryr1, Edn1, Gpr4, Sod2

Identifier: MP:0003860
Parent terms: is a abnormal gas homeostasis
Child terms with annotated genes: hypercapnia (5); hypocapnia (3)
